# Intestinal stem cell, Esophagus

Organism: Homo sapiens
Source: CellMarker 2.0
Tissue: Esophagus
Condition: normal

Marker genes (1):
- DCLK1 (doublecortin like kinase 1): experiment (PMID 21916995)

Cell Ontology: CL:0000034
Papers: Identification of the putative intestinal stem cell marker doublecortin and CaM kinase-like-1 in Barrett's esophagus and esophageal adenocarcinoma. Journal of gastroenterology and hepatology 2011 (PMID 21916995)
